Organism: Homo sapiens
Source: Harmonizome
Gene-disease associations curated from genetic association studies

PTPRC (lupus erythematosus; sclerosis, systemic; disease cluster belonging to disease group immune (Genetic Association Database))
LIPC, LIPG (hdl-cholesterol; disease cluster belonging to disease group metabolic (Genetic Association Database))
TRPM7 (adenoma; adenomatous polyps; colonic polyps; colorectal neoplasms; hyperplasia; magnesium deficiency; disease cluster belonging to disease group cancer (Genetic Association Database))
TP53 (schizophrenia; lung cancer; disease cluster belonging to disease group cancer (Genetic Association Database))
MTHFR (hyperhomocysteinemia; inflammation; kidney failure, chronic; disease cluster belonging to disease group metabolic (Genetic Association Database))
ADRB3 (cardiovascular diseases; metabolic syndrome x; obesity; disease cluster belonging to disease group cardiovascular (Genetic Association Database))
IL1A, IL1B (alveolar bone loss; gingival hemorrhage; gingival recession; periodontal attachment loss; periodontal pocket; periodontitis; disease cluster belonging to disease group unknown (Genetic Association Database))
VDR (alveolar bone loss; chronic periodontitis; disease cluster belonging to disease group unknown (Genetic Association Database))
ACE (fatigue; ventricular dysfunction, left; disease cluster belonging to disease group unknown (Genetic Association Database))
PLAT (vascular t-pa release; disease cluster belonging to disease group other (Genetic Association Database))
MPO, MTHFR, VDR (carcinoma, squamous cell; esophageal neoplasms; precancerous conditions; disease cluster belonging to disease group cancer (Genetic Association Database))
CYP1A1, GSTT1, OGG1 (cocarcinogenesis; mouth neoplasms; disease cluster belonging to disease group cancer (Genetic Association Database))
TP53 (adenocarcinoma, clear cell; adenocarcinoma, mucinous; carcinoma, endometrioid; cystadenocarcinoma, serous; ovarian neoplasm; ovarian neoplasms; disease cluster belonging to disease group cancer (Genetic Association Database))
SFTPA1, SFTPA2, SFTPB, VEGFA (respiratory distress syndrome; disease cluster belonging to disease group unknown (Genetic Association Database))
COTL1 (arthritis, rheumatoid; autoimmune diseases; lupus erythematosus, systemic; disease cluster belonging to disease group immune (Genetic Association Database))
BRAF (lymphatic metastasis; neoplasm recurrence, local; thyroid neoplasm; thyroid neoplasms; disease cluster belonging to disease group cancer (Genetic Association Database))
GSTP1, SOD2, SOD3 (vitamin c excretion; disease cluster belonging to disease group metabolic (Genetic Association Database))
ADRB2 (decline in lung function; disease cluster belonging to disease group other (Genetic Association Database))
VEGFA (coronary disease; coronary heart disease;; disease cluster belonging to disease group cardiovascular (Genetic Association Database))
HLA-G (hiv infections; prenatal exposure delayed effects; disease cluster belonging to disease group infection (Genetic Association Database))
GSDMB (asthma; hypersensitivity, immediate; recurrence; disease cluster belonging to disease group immune (Genetic Association Database))
AKR1C3, HLA-A, HLA-B, HLA-DRB1, MTHFR (leukemia; leukemia, myelogenous, chronic, bcr-abl positive; leukemia, myeloid, acute; precursor cell lymphoblastic leukemia-lymphoma; disease cluster belonging to disease group cancer (Genetic Association Database))
PPARG (cholesterol, hdl; triglycerides; cholesterol, ldl; cholesterol, total; glucose; disease cluster belonging to disease group metabolic (Genetic Association Database))
IL6 (waldenstrom macroglobulinaemia; hodgkin lymphoma; disease cluster belonging to disease group cancer (Genetic Association Database))
IL1A, IL1B (aggressive periodontitis; periodontitis; periodontitis, juvenile; disease cluster belonging to disease group infection (Genetic Association Database))
IRF4 (chronic lymphocytic leukemia; hodgkin disease; leukemia, lymphocytic, chronic, b-cell; multiple myeloma; disease cluster belonging to disease group cancer (Genetic Association Database))
MTHFR (diabetes mellitus type ii; diabetes mellitus, type 2; hypertrophy, left ventricular; left ventricular hypertrophy; disease cluster belonging to disease group metabolic (Genetic Association Database))
ABCA1 (familial hypercholesterolaemia; disease cluster belonging to disease group metabolic (Genetic Association Database))
TP53 (li-fraumeni and related syndrome; disease cluster belonging to disease group cancer (Genetic Association Database))
APOE, CETP (brain injuries; dementia, vascular;; disease cluster belonging to disease group neurological (Genetic Association Database))

Collection: GAD Gene-Disease Associations
